peroxisome biogenesis disorder 14B
Saccharomyces cerevisiae S288C, Alliance of Genome Resources disease annotations

A peroxisome biogenesis disorder that is characterized clinically by mild intellectual disability, congenital cataracts, progressive hearing loss, and polyneuropathy and that has material basis in homozygous mutation in the PEX11B gene on chromosome 1q21.

Identifier: DOID:0081274
Synonyms: PEX11B-RELATED CONDITION; PEX14B
Parent terms: is a autosomal recessive disease; is a Peroxisome Biogenesis Disorder, Complementation Group 14
Evidence codes: IEA electronic annotation

Associated genes (1):
- PEX11 (Pex11p): implicated via orthology, IEA based on PEX11B (Hsa)
